# Ichthyosis Vulgaris

Organism: Homo sapiens
Source: Enrichr library MAGMA Drugs and Diseases
Set type: genes mapped to variants associated with a trait
Resource: https://github.com/nybell/drugsets/tree/main/DATA/GENESETS

Genes (12):
- CA2 (carbonic anhydrase 2)
- HMGB1 (high mobility group box 1)
- HSPA4 (heat shock protein family A (Hsp70) member 4)
- RPS6KA3 (ribosomal protein S6 kinase A3)
- CTNNB1 (catenin beta 1)
- THPO (thrombopoietin)
- CTSB (cathepsin B)
- ARG1 (arginase 1)
- WRN (WRN RecQ like helicase)
- HSPB1 (heat shock protein family B (small) member 1)
- HNF4A (hepatocyte nuclear factor 4 alpha)
- AQP9 (aquaporin 9)
